mmu-miR-302d-3p
Mus musculus, RegNetwork

Targets (746):
4930579C12Rik, A230051N06Rik, Aak1, Abca1, Abca5, Abhd13, Abhd16a, Abhd3, Acat3, Acbd5, Acer3, Adam22, Adam9, Adamts18, Adh1, Aebp2, Aff4, Agfg2, Ago1, Agps, Ak2, Akap6, Alkbh5, Alx4, Anapc16,
Angel2, Ank2, Ankrd12, Ankrd13b, Ankrd13c, Ankrd17, Ankrd33b, Ankrd44, Ankrd52, Ano6, App, Arhgap24, Arhgap30, Arhgef17, Arhgef18, Arhgef3, Arhgef9, Arid4a, Arid4b, Arih1, Arl4c, Armcx6, Arnt2, Asap1, Asb8,
Asf1a, Asf1b, Ash1l, Asxl2, Atad2, Ate1, Atf6b, Atg7, Atp2b2, Atp2c1, Bahd1, Bambi, BC013529, BC037034, Bcl11a, Bcl11b, Bcl2a1a, Bcl2a1b, Bcl2a1d, Bcl2l11, Bcl6, Bclaf1, Boc, Brms1l, Btg1,
Btnl2, C87436, C9orf72, Cacnb3, Cacul1, Cadm2, Calm1, Camk2n1, Camta1, Capn13, Caprin2, Capza1, Capzb, Cavin3, Cbx1, Cc2d1a, Ccdc7b, Ccnd1, Ccnd2, Ccnj, Cd226, Cdc27, Cdca7, Cdh13, Cdk19,
Cdk2, Cdkn1a, Celf2, Cep152, Cfap58, Cfl2, Cibar1, Cipc, Cirbp, Clcn4, Cldn25, Clic4, Clip4, Clock, Cnga2, Cnot1, Cnot6l, Cntn2, Col17a1, Col23a1, Colgalt1, Cox18, Cpeb1, Crebrf, Crem,
Crk, Crot, Crtc2, Csmd3, Csrp2, Ctxn3, Cxadr, Cyb561d1, Cyfip2, D830039M14Rik, Dapk2, Dazap2, Dcaf6, Dcaf7, Dcc, Dcp2, Dctn4, Dcun1d1, Ddhd1, Ddias, Ddx52, Dennd5b, Derl2, Det1, Dgke,
Dhx40, Dkk1, Dll4, Dlx6, Dmtf1, Dnah7a, Dnaja2, Dnajc27, Dnase2a, Dnmt1, Dock2, Dpp3, Dpp8, Dpysl5, Drd1, Dusp2, Dync2i1, Dynlt2b, Dyrk2, E2f2, E2f5, E2f7, Ear6, Ect2, Ednrb,
Ehd1, Eif4b, Eif4e2, Elac1, Elavl2, Elf4, Elk4, Eloa, Elovl6, Eml6, Enkd1, Epc1, Epha2, Epha5, Epha7, Eppin, Erfe, Eri1, Esr1, Etv1, Exoc5, Ezh1, F3, Fam117a, Fam13c,
Fam168a, Fam168b, Fam219b, Fam220a, Fancl, Far2, Fbxl3, Fbxl4, Fbxo10, Fbxo11, Fbxo41, Fgd4, Fgd5, Fgf10, Fgf15, Flt1, Fmo5, Fmr1, Fndc3a, Fndc3b, Foxf2, Foxj2, Foxj3, Foxp1, Frmd4a,
Frmd5, Fyco1, Gabpb1, Gigyf1, Glce, Glod4, Gnal, Gnb5, Golga1, Gpc6, Gpkow, Gpr146, Gpr150, Gpr158, Gpr63, Gpx7, Grhl2, Gtf2ird1, Gucy1b1, H3f3a, Hapstr1, Hbp1, Hddc3, Hdx, Hells,
Hhip, Hic2, Hif1an, Hip1, Hivep2, Hlf, Hmbox1, Hnrnpul2, Hs2st1, Hsd3b4, Hsd3b5, Hsph1, Igf2bp1, Ikzf2, Il6st, Inhbb, Ino80, Ip6k1, Irak2, Irf2, Irf2bp2, Irf9, Itfg1, Itgb4, Itgb8,
Jarid2, Jazf1, Josd1, Jpt1, Kat2b, Kat6a, Kbtbd8, Kcna1, Kdm1b, Kdm2a, Kif1b, Kif26b, Kif3b, Klhl18, Klhl7, Kmt2a, Kmt2c, Kmt5b, Kpna2, Kremen1, Lama3, Lamp2, Larp4, Lats2, Lbp,
Lclat1, Lcor, Lcorl, Ldoc1, Lefty1, Lefty2, Letmd1, Lhx6, Lhx8, Lif, Lin28b, Lin52, Lin7a, Llgl1, Lmo3, Lmx1a, Lrit1, Lrp2, Lrp2bp, Lrp4, Lrp8, Lrrc28, Lrrc72, Ltap1, Luc7l2,
Lypd6, Lyrm7, Magi3, Map1b, Map3k1, Map3k11, Map3k14, Mapk9, Marchf11, Marchf8, Mark1, Mast4, Mbd2, Mbnl2, Mbnl3, Mcl1, Mecp2, Med12l, Med13l, Mef2a, Mef2c, Mefv, Meis1, Metap1, Mex3a,
Mfap3l, Mfn2, Mga, Mical3, Mid2, Mier3, Mill1, Mims1, Mink1, Miso1, Mknk2, Mkrn1, Mllt6, Mmgt1, Mmp23, Mmp24, Mnt, Mpc1, Mrps25, Ms4a4b, Msl1, Mtf1, Mtmr3, Mtmr4, Mtus1,
Mxd3, Mxi1, Mycn, Myl6b, Mylk, Myoz2, Myrf, Myt1l, Napepld, Nbeal1, Ncoa7, Ndn, Necap1, Nek9, Nelfe, Neo1, Neurod1, Neurod6, Nfatc3, Nfia, Nfib, Nfya, Ngrn, Nhsl3, Nol4,
Nol7, Npas3, Nr2c1, Nr2c2, Nr2f2, Nrarp, Nsd3, Nsmce2, Nudt3, Nufip2, Ocln, Olfm3, Olig2, Opcml, Oprm1, Ormdl3, Osbp2, Osbpl5, Osbpl8, Ostm1, Otud4, Oxr1, Pak2, Pak3, Pak5,
Pan3, Pank3, Papola, Pard3, Parg, Parp8, Pax6, Pbx3, Pcca, Pcdha10, Pcdha11, Pcdha12, Pcdha9, Pcdhac1, Pcdhac2, Pcnx1, Pdc, Pdcd1, Pde3b, Pdia6, Peak1, Pfn2, Pgbd5, Phf2, Phf6,
Phf7, Phlpp2, Phyhipl, Pik3r3, Pip4k2a, Pkn2, Plagl2, Plekhm1, Plk4, Polq, Pou2f1, Pou6f1, Ppargc1a, Ppfia2, Ppp1r3e, Ppp1r9a, Ppp3r1, Ppp6c, Pramel25, Pramel5, Prdm16, Prdm4, Prdm8, Prim1, Prkd1,
Prlr, Prr16, Prrg1, Prrx1, Prss44, Ptchd1, Ptpn21, Ptpra, Ptprd, Pttg1, Pus3, Pxylp1, Qtman, R3hdm1, R3hdm2, Rab11a, Rab11fip1, Rab11fip5, Rab22a, Rab6a, Rabep1, Rabgap1, Rad23b, Ralgapa1, Ralgds,
Ralgps1, Rapgefl1, Rasa2, Rassf2, Rassf6, Rb1cc1, Rbbp6, Rbbp7, Rbl1, Rbm33, Rc3h2, Reep3, Relch, Rell1, Reps2, Retreg3, Rgl1, Rgma, Rgmb, Rhoc, Rhod, Rhov, Rictor, Rnase2a, Rnf150,
Rnf20, Rnf216, Rnf38, Rnf6, Rock2, Rora, Rorb, Rpia, Rpp30, Rps12, Rps6ka1, Rragc, Rragd, Rsbn1, Rsbn1l, Rsrc2, Rtn1, Rtn4, Rubcn, Runx1, Ryr2, Sar1b, Sass6, Sbno1, Scn5a,
Sdc1, Sec11a, Serinc3, Setbp1, Sez6l, Sfmbt2, Sh3tc2, Shc4, Sik1, Sipa1l3, Skida1, Skor1, Slain2, Slc16a12, Slc16a9, Slc22a23, Slc24a2, Slc25a27, Slc2a4, Slc38a2, Slc40a1, Slc49a4, Slc4a8, Slc6a15, Slc6a9,
Smad2, Smarcc2, Smchd1, Snap23, Snrk, Snw1, Snx12, Snx25, Snx30, Snx5, Snx8, Son, Sp3, Spop, Srcin1, Srsf12, Ss18l1, Ssh3, Ssx2ip, St3gal1, St8sia2, St8sia3, Steep1, Stk38l, Sucla2,
Suv39h1, Syap1, Syde1, Synj2, Taf12, Taf4, Tal1, Tanc2, Taok1, Taok2, Tapt1, Tardbp, Tbc1d8b, Tcf20, Tesk2, Tet2, Tet3, Tfap4, Tfg, Tgfbr2, Thoc7, Tiam1, Tiparp, Tlcd3a, Tle4,
Tm9sf2, Tmem150a, Tmem248, Tmem260, Tmem64, Tmod2, Tmub2, Tnfaip1, Tnfrsf12a, Tnks2, Tnrc18, Tnrc6b, Tnrc6c, Tob2, Tor1b, Tox, Tox3, Trhde, Triap1, Trib1, Trim66, Trim9, Trir, Trp53inp1, Trp53inp2,
Trp63, Trps1, Trpv6, Tshz3, Tslp, Ttc24, Ttc39a, Ttn, Tusc2, Twf1, Txnip, Uap1, Ube2b, Ube2j1, Ube2q2, Ube2r2, Ube2w, Ube3a, Ubfd1, Ubl7, Ubn2, Ubr3, Ubxn2b, Uchl1, Uevld,
Ulk1, Unk, Unkl, Upp2, Usp15, Usp24, Usp42, Usp46, Vegfa, Vim, Vldlr, Vsx1, Vwc2, Washc3, Wdr1, Wdr37, Wdr45, Wdr7, Wee1, Wfs1, Wnt9b, Xiap, Xpr1, Yod1, Ypel2,
Ythdf3, Ywhaz, Zbtb11, Zbtb18, Zbtb37, Zbtb4, Zbtb41, Zbtb43, Zbtb44, Zbtb47, Zbtb5, Zbtb7a, Zbtb9, Zc3h6, Zdhhc17, Zdhhc20, Zdhhc9, Zfhx4, Zfp148, Zfp362, Zfp367, Zfp385a, Zfp420, Zfp46, Zfp518a,
Zfp608, Zfp661, Zfp68, Zfp697, Zfp704, Zfp711, Zfp800, Zfp827, Zfp91, Zfp952, Zfp957, Zfpm2, Zfta, Zfx, Zfyve26, Zkscan1, Zmpste24, Zmynd11, Znfx1, Znrf3, Zpld1
